Transcription factor: pho (pleiohomeotic) (part 3 of 3)
Species: Drosophila melanogaster
Database: TFLink, small- and large-scale evidence

Targets, continued:
l(3)mbt, l(3)neo38, La, lab, Lac, lace, Lam, Lamp1, LanB2, lap, Lar, lark, larp, Larp4B, Las, Lasp, laza, lbe, lbk, lbk-RA, lbl, Lcp2, Lcp3, Lcp9, Ldaf1,
Ldh, lds, Leash, lectin-22C, lectin-28C, lectin-29Ca, lectin-29Ca-RA, lectin-30A, lectin-46Ca, lectin-46Cb, Lerp, Lerp-RA, LeuRS, LeuRS-m, levy, Lgr1, Lgr4, lic, lig, lilli, Lim1, Lim3, LIMK1, lin, lin-28,
lin-52, lincRNA.331, link, Lint-O, Lip2, Liprin-beta, Liprin-gamma, Lipt1, Lis-1, Lk6, Lkb1, lmd, lmd-RB, lmgA, lmgB, Lmpt, Lmx1a, lncRNA:noe, Lnpk, lobo, loco, loh, lola, lolal, loqs,
lov, lox-RA, Loxl1, LPCAT, Lpin, LPP-like, LpR1, LpR2, Lpt, lqf, lqfR, Lrch, LRR, Lrr47, Lrrk, Lrt, LSm1, Lsm11, Lsm12a, LSm7, Lsp1beta, Lst8, ltl, Ltn1, LTV1,
lute, lva, lwr, LysB, LysS, LysX, lz, m-cup, M6, M7BP, mab-21, mAChR-A, Mad1, mad2, maf-S, Magi, mago, MagR, magu, mah, mahe, mahj, mal, Mal-A1, Mal-A6,
mam, mamo, mamo-RC, MAN1, Map205, Map60, MAPk-Ak2, Marcal1, Marf, mars, mask, mat, Mat1, mats, Mau2, mav, Max, mbc, mbc-RA, MBD-like, MBD-R2, mbf1, mbl, Mbs, Mbs-RA,
mbt, Mccc1, Mcm2, Mcm6, Mco1, Mco3, MCPH1, Mctp, MCTS1, MCU, mdcds_23070, Mdh2, mdlc, Mdr65, mdu, mdy, me31B, Med, MED1, MED10, MED14, MED16, MED19, MED20, MED21,
MED22, MED25, MED26, MED27, MED28, MED30, MED4, MED6, MED7, MED8, MED9, meep, Mef2, mEFTs, mEFTu1, Megf8, mei-218, mei-38, mei-9, mei-P22, mei-P26, mei-W68, Meics, Mekk1, melt,
Meltrin, Membrin, Men, Men-b, MEP-1, Mes2, Mesh1, MESK2, meso18E, MESR4, MESR4-RB, MESR6, Met, metro, MetRS-m, Mettl2, Mettl3, mew, mey, Mfap1, Mfe2, mfr, mfrn, MFS10, MFS16,
MFS17, MFS18, MFS3, MFS9, Mgat1, Mgat2, Mgat3, mgl, Mgstl, Mgstl-RA, mh, Mhc, Mhcl, mi, Mi-2, mia, mia-RA, mia-RB, mib1, mib2, Mic26-27, MICAL-like, mid, Mid1, mIF2,
milt, mim, mino, mio, Mio-RE, Miox, Mip, mip120, mip130, miple2, Mipp1, Miro, mirr, Mitofilin, mkg-p, Mkk4, MKP-4, Mks1, mld, mld-RA, mldr, mle, Mlf, Mlp60A, mlt,
MME1, Mmp1, Mmp1-RC, Mmp1-RD, mms4, mnb, Mnn1, Mnr, Mo25, Mob2, Mob4, Moca-cyp, Mocs2A, Mocs2B, mod, mod(mdg4), Moe, Mondo, moody, mop, mor, Mov10, Mp, MP1, Mpc1,
Mpcp2, Mpi, Mpp6, Mppe, Mps1, mr, mRF1, MRG15, MrgBP, mri, mrn, MRP, mRpL1, mRpL10, mRpL11, mRpL13, mRpL14, mRpL16, mRpL18, mRpL2, mRpL2-RA, mRpL21, mRpL22, mRpL23, mRpL28,
mRpL30, mRpL32, mRpL34, mRpL35, mRpL37, mRpL38, mRpL4, mRpL41, mRpL42, mRpL43, mRpL44, mRpL45, mRpL46, mRpL47, mRpL48, mRpL50, mRpL51, mRpL53, mRpL55, mRpL9, mRpS11, mRpS14, mRpS16, mRpS17, mRpS18C,
mRpS22, mRpS24, mRpS26, mRpS29, mRpS30, mRpS34, mRpS35, mRpS6, mRRF1, Mrtf, Mrtf-RC, mrva, ms(3)K81, msd1, msd5, Msh6, msi, msi-RB, msk, msl-1, msl-2, msl-3, msn, Msp300, msps,
Msr-110, Msr-110-RC, MsR1, MsR2, Mst27D, Mst33A, Mst36Fa, Mst36Fa-RA, Mst57Db, Mst84Da, Mst84Db, Mst84Dc, Mst84Dd, Mst85C, Mst89B, Mst98Cb, Mt2, mt:CoIII, mt:Cyt-b, mt:ND3, mt:ND4, mt:ND4L, mt:ND5, mt:ND6, MTA1-like,
mtd, MTF-1, mth, Mthfs, mthl1, mthl10, mthl14, mthl2, mthl3, mthl9, Mtkl, Mtl, Mtmr6, MtnA, MtnD, Mgtor, Mtp, Mtpalpha, Mtpbeta, Mtr4, mts, mtsh, mtSSB, mTTF, mtTFB1,
mtTFB2, mu2, mub, muc, Muc12Ea, Muc68D, Muc91C, mud, Mul1, mun-RB, Mur11Da, Mur2B, Mur89F, mura, mura-RC, mus201, mus301, mus302, mus304, mus312, mus81, mute, Muted, mv, Mvb12,
Mvd, Mvl, mwh, mxt, Mybbp1A, myd, Myd88, myo, Myo10A, Myo31DF, Myo61F, MYPT-75D, mys, N, Naa15-16, Naa20A, Naa30A, Naa30B, Naa35, Naa40, Naa60, Naa80, Naam, Nab2, Nacalpha,
Nach, nAChRalpha1, nAChRalpha4, nAChRbeta3, NaCP60E, nAcRbeta-21C-RB, Nadk1b, Nadk2, Naglu, nahoda, nahoda-RB, Nak, NANS, Nap1, NaPi-III, NaPi-T, NAT1, Naus, Naxe, NC2alpha, NC2alpha-RA, NC2beta, Ncc69, ncd, Nckx30C,
nclb, Ncoa6, Nct, ND-13B, ND-15, ND-18, ND-20, ND-23, ND-30, ND-42, ND-49, ND-49L, ND-51, ND-AGGG, ND-B12, ND-B14, ND-B14.5A, ND-B14.5AL, ND-B14.5B, ND-B14.7, ND-B18, ND-B22, ND-B8, ND-MNLL, ND-PDSW,
ND-SGDH, Ndae1, Ndc80, Ndf, NdufA3, Neb-cGP, nebu, Nedd4, Nedd8, nej, Nelf-A, Nelf-E, nemy, Nep1, Nep4, Nepl17, Nepl19, Nepl20, Nepl3, Nepl5, Nepl8, nerfin-2, nero, nes, NetA,
NetB, Neto, neur, Nf-YA, Nf-YB, Nf1, NFAT, ng1, ng4, Nhe3, NHP2, NijA, NimB5, Nin, ninaA, ninaC, ninaG, NiPp1, Nipped-A, Nipped-B, Nipsnap, nito, NKAIN, NKCC, nkd,
NLaz, Nle, Nlg2, Nlg3, Nlp, nmd, Nmdar1, Nmdar2, Nmdmc, Nmnat, nmo, Nna1, Nnf1a, Nnk, noc, nocte, nod, noe-RC, nol, nom, nompA, Non1, nonA, nonA-l, Nop17l,
nop5, Nop56, Nop60B, nopo, Nopp140, nord, nord-RA, Nost, Not1, Not1-RE, Not11, Not3, Notum, Nox, Nox-RC, Np, NP15.6, Npc1a, Npc2a, Npc2e, Npc2f, Npc2g, NPFR, Nph, Npl4,
Nprl3, Nrg, nrm, Nrt, nrv1, nrv2, nrv3, Nrx-1, Ns3, Ns4, NSD, Nsf2, nsl1, nSMase, Nsun2, Nsun5, Nt5a, Nt5c, Ntan1, Ntf-2r, NTPase, NtR, NtR-RA, Nuak, nub,
NUCB1, nudC, nudE, nuf, nuf-RB, Nuf2, Nufip, Nufip-RA, Nulp1, numb, Nup133, Nup153, Nup160, Nup188, Nup205, Nup214, Nup358, Nup37, Nup44A, Nup50, Nup58, Nup75, Nurf-38, nvy, nxf2,
Nxf3, nxf4, O-fut2, oaf, Oatp30B, Oatp30B-RC, Oatp74D, Obp19b, Obp19c, Obp19d, Obp56f, Obp56i, Obp59a, Obp69a, Obp83ef, Obp83g, Obp84a, Obp99d, Obsc, obst-A, obst-B, obst-I, oc, ocm, Ocrl,
Oct-TyrR, Octalpha2R, Octbeta1R, Octbeta2R, Oda, ODA-Dnal1, odd, Odj, OdsH, Oga, Ogdh, Ogg1, ogre, okr, omd, ome, opa, Opbp, opm, Optix, Or22c, Or43a, Or43b, Or74a, Or7a,
Orai, orb, orb-RA, orb-RD, orb2, Orc1, Orc3, Orc4, Orc5, Orc6, Orco, Orcokinin, Orct2, ORF1, org-1, ORMDL, Orp8, Os-C, osa, Osbp, Oseg1, Oseg2, Oseg5, osi, Osi2,
Osi4, Osi7, Osi9, osp, Ost48, OstDelta, otk2, otp, ova, ox, oxt, oys, p-cup, p190, p24-1, p38a, p38b, p47, P58IPK, P5cr, P5cr-2, pAbp, Pabp2, pad, Paf-AHalpha,
Paip2, Pak, Pak3, Pal1, Pal2, pall, pan, PAN2, PAN3, Panx, papi, PAPLA1, Papss, Papss-RD, Papst2, par-1, par-6, para, park, parvin, pasha, pasha-RA, pasi2, Past1, Past1-RB,
Pat1, path, Patj, pav, Pax, Pax-RF, pb, pbl, Pbp45, Pbp49, Pbp95, Pc, Pcd, Pcf11, Pcf11-RA, PCID2, Pcif1, Pcl, pcm, PCNA2, pcs, pcx, Pcyt1, Pcyt2, PDCD-5,
Pde11, Pde1c, Pde8, Pde9, Pdf, Pdfr, Pdhb, Pdi, Pdk, Pdk1, pdm2, pdm3, Pdp1, Pdrg1, pds5, Pdss2, PDZ-GEF, pea, peb, Pect, Pef, PEK, pelo, Pen, pen-2,
peng, Pep, Pepck2, Pex1, Pex10, Pex11c, Pex12, Pex19, Pex23, Pex3, Pex6, Pex7, Pez, Pez-RA, Pfdn1, Pfdn5, Pfrx, Pfrx-RA, Pgam5, Pgant1, pgant10, Pgant5, Pgant6, Pgant9, PGAP2,
PGAP3, Pgi, Pgk, Pglym78, PGRP-LB, PGRP-LD, PGRP-SC2, ph-d, ph-d-RB, ph-p, PH4alphaPV, PH4alphaSG2, Phae1, Phae2, Phb1, Phb2, Phf5a, Phf7, Phk-3, PhKgamma, PhKgamma-RA, pho, phr6-4, Phs, phtf,
phu, phyl, PI31, Pi3K21B, Pi3K68D, Pi3K92E, Pi4KIIalpha, Pi4KIIalpha-RB, Pi4KIIIalpha, pic, PICK1, pico, Piezo, Pif1, Pif1A, Pif1B, PIG-B, PIG-H, PIG-K, PIG-L, PIG-M, PIG-N, PIG-P, PIG-Q, PIG-U,
PIG-V, PIG-Wa, PIG-Wb, PIG-X, pigeon, pigs, Pih1D1, Pink1, Pino, pins, pinta, pio, PIP4K, Pis, Pisd, pit, Pits, Pitslre, pix, pk, PK2-R2, Pk92B-RC, Pka-C1, Pka-R1, Pka-R2,
pkaap, Pkc98E, PKD, Pkn, Pldn, ple, PlexA, plexA-RB, PlexB, pll, Plod, Plp, plu, plum, plx, PMCA, Pmi, png, Pngl, PNPase, pnr, pns, pnt, PNUTS, Poc1,
pod1, poe, Pof, PolA1, PolA2, PolD1, PolE2, PolE4, PolG1, PolG2, PolI, polo, PolQ, Polr1A, Polr1D, Polr1E, Polr1F, Polr2A, Polr2C, Polr2E, Polr2F, Polr2G, Polr2H, Polr2I, Polr2J,
Polr2L, Polr3A, Polr3D, Polr3E, Polr3G, Polr3H, Polr3I, PolrMT, polybromo, polybromo-RA, PolZ1, PolZ2, Pomp, pon, Pop2, Pop4, Pop5, por, porin, Porin2, POSH, Poxm, Poxn, Pp1-87B, Pp1alpha-96A,
Pp2A-29B, PP2A-B'-RC, PP2A-B'-RK, Pp2B-14D, Pp2C1, Pp4-19C, ppan, Ppat-Dpck, Ppcdc, Ppi1, ppk14, ppk19, ppk25, ppk26, ppk29, ppk3, ppk7, ppk9, ppl, PPP4R2r, pps, pps-RA, Ppt2, PpV, PpY-55A,
PQBP-1-RA, PQBP1, pr, prage, Prat, PrBP, prd, prd1, pre-mod(mdg4)-AA, pre-mod(mdg4)-AB, pre-mod(mdg4)-AD, pre-mod(mdg4)-AE, pre-mod(mdg4)-B, pre-mod(mdg4)-C, pre-mod(mdg4)-E, pre-mod(mdg4)-G, pre-mod(mdg4)-H, pre-mod(mdg4)-I, pre-mod(mdg4)-J, pre-mod(mdg4)-K, pre-mod(mdg4)-L, pre-mod(mdg4)-N, pre-mod(mdg4)-O, pre-mod(mdg4)-P, pre-mod(mdg4)-T,
pre-mod(mdg4)-U, pre-mod(mdg4)-V, pre-mod(mdg4)-W, pre-mod(mdg4)-X, pre-mod(mdg4)-Y, pre-mod(mdg4)-Z, prel, Prestin, Prestin-RA, primo-1, PRL-1, Prm, Proc-R, prod, prominin-like, ProRS-m, pros, Prosalpha3, Prosalpha4T1, Prosalpha5, Prosalpha6, Prosalpha7, Prosbeta1, Prosbeta2R2, Prosbeta3,
Prosbeta4, Prosbeta4R2, Prosbeta5, Prosbeta5R1, Prosbeta6, Prosbeta7, Prp18, Prp3, Prp6, Prp8, Prps, prt, Prtl99C, prtp, Prx2, Prx6005-RA, Prx6a, Psa, Psa-RA, Psa-RC, Psc, psd, Psf2, Psf3, psh,
Psi, PSMG1, Psn, psq, pst, pst-RE, Pstk, ptc, Ptip, PTP-ER, Ptp36E, Ptp52F, Ptp61F, Ptp99A, Ptpa, Ptpa-RA, Ptpmeg, Ptpmeg2, PTPMT1, Ptx1, Pu, pug, puml, Pur-alpha, Pura,
Pus1, Pus10, Pus7, put, put-RA, px, px-RC, Pxt, pyd, pyd-RJ, PyK, Pym, pyr, Pyroxd1, pyx, pyx-RA, pzg, QIL1, qjt, qkr54B, qkr58E-1, qkr58E-2, qkr58E-3, qtc, r-cup,
r-l, r2d2, Rab1, Rab11, Rab11-RB, Rab14, Rab2, Rab26, Rab3, Rab3-GEF, Rab30, Rab40, Rab5, Rab6, Rab7, Rab8, Rab8-RA, Rabex-5, RabGGTa, RabGGTb, RabX1, RabX4, RabX5, RabX6, Rac1,
RacGAP84C, Rack1, rad-RB, Rad1, Rad23, rad50, RagA-B, RagC-D, Rala, RalGPS, Ran, Ranbp21, RanBP3, RanGAP, Rap1, RapGAP1, ras, Ras64B, raskol, Rassf, RASSF8, Rat1, Ravus, rb, Rb97D,
Rbbp5, Rbf2, Rbfox1, Rbp1, Rbp1-like, Rbp2-RB, Rbp6, Rbp9, Rbsn-5, Rca1, Rcd5, Rchy1, rdgA, rdgB, rdgBbeta, rdgC, Rdl, rdx, reb, rec, Reck, RecQ4, RecQ4-RA, RecQ5, RecQ5-RB,
ReepA, ReepB, Ref1, Ref2, ref2-RA, Reg-2, Reg-5, Regnase-1, regucalcin, regucalcin-RD, Rel, Remo, rempA, repo, Reps, rept, REPTOR, REPTOR-BP, resilin, retinin, retm, retn, Rev1, Rexo5, RfC38,
RFeSP, Rfk, Rfx, Rfx-RA, rg, Rga, Rgk1, Rgk2, Rh3, Rh4, Rh5, Rh50, Rh50-RA, Rh6, Rh7, rhea, rhea-RA, Rheb, rho-7, Rho1, RhoGAP100F, RhoGAP15B, RhoGAP15B-RB, RhoGAP16F, RhoGAP18B,
RhoGAP18B-RD, RhoGAP19D, RhoGAP54D, RhoGAP68F, RhoGAP71E, RhoGAP92B, RhoGAP93B, RhoGAPp190, RhoGEF3, RhoU, rib, RIC-3, ric8a, rictor, Rim, Rim-RA, Rim2, rin, RIOK1, RIOK2, Ripalpha, RluA-2, Rm62, Rme-8, Rme-8-RA,
rn, RN-tre, Rnb, Rnf11, RNF220, rngo, rnh1, rno, Rnp4F, RnpS1, RnrS, ro, robl37BC, robl62A, robo-RB, robo1, robo2, robo3, robo3-RA, Roc2, rod, rogdi, roh, Rok, Rop,
roq, Ror, row, Rox8, RPA1, RPA2, Rpe, Rph, Rpi, rpk, rpk-RA, RpL10, RpL10Ab, RpL11, RpL12, RpL13, RpL13A, RpL14, RpL15, RpL15-RB, RpL17, RpL18A, RpL19, RpL21, RpL22,
RpL23, RpL23A, RpL24, RpL24-like, RpL26, RpL27, RpL27A, RpL28, RpL29, RpL3, RpL30, RpL31, RpL32, RpL34a, RpL34b, RpL35A, RpL36, RpL36A, RpL37-1, RpL4, RpL40, RpL41, RpL5, RpL7, RpL7A,
RpL8, RpLP0, RpLP0-like, RpLP2, Rpn1, Rpn10, Rpn11, Rpn12, Rpn13, Rpn6, Rpn8, Rpp14b, Rpp20, Rpp21, Rpp25, Rpp30, rpr, RpS10a, RpS11, RpS12, RpS13, RpS14a, RpS14b, RpS15, RpS15Aa,
RpS16, RpS17, RpS18, RpS19a, RpS2, RpS20, RpS23, RpS24, RpS25, RpS27, RpS28a, RpS28b, RpS29, RpS3, RpS30, RpS3A, RpS4, RpS5b, RpS7, RpS8, RpS9, Rpt1, Rpt2, Rpt3, Rpt3R,
Rpt4, Rpt4-RA, Rpt5, Rpt6, Rrp1, Rrp42, Rrp47, Rrp6, Rrp6-RB, Rs1, Rsod, Rsph1, Rsph3, rswl, RtcB, Rtf1, RtGEF, Rtnl1, Rtnl1-RD, Rubicon, rudhira, rumi, rump, run, RunxB,
rush, rut, rux, Rx, RYa-R, RYBP, RyR, S, s-cup, s-cup-RB, S-Lap7, S6k, S6kII, S6KL, SA1, Sac1, sad, Saf-B, Saf6, Saf6-RA, sage, salm, salr, Sam-S, san,
sand, sano, Sans, santa-maria, santa-maria-RA, Sap-r, Sap130, Sap30, Sap47, Sar1, Sara, sas, Sas-4, Sas-6, Sas10, saturn, sax, sax-RA, sax-RB, Sb, sba, sbb, Sbds, Sbf, sbm,
sbr, Sc2, Sc2-RA, SC35, SC35-RB, sca, scaf, scaf6, SCaMC, Scamp, SCAP, SCAR, SCAR-RA, scat, SCCRO4, Sce, sced, scf, Scgbeta, Scgdelta, Scgdelta-RA, Schip1, schuy, schuy-RA, Scm,
scny, SCOT, Scox, Scp2, scpr-C, ScpX, Scr, scra, scramb1, scramb2, scrib, scro, scrt, Scsalpha1, ScsbetaA, ScsbetaG, sd, sda, Sdb, Sdc, Sdhaf3, SdhB, SdhC, sdk, Sdr,
sds22, sdt, sdt-RB, sea, Sec10, Sec13, Sec15, Sec16, Sec20, Sec23, Sec24CD, Sec3, Sec31, Sec5, Sec61alpha, Sec61beta, Sec61gamma, Sec63, Sec71, Sec8, SecCl, Secp43, SecS, sei, Seipin,
SelG, SelR, SelT, Sema1b, Sema2a, Sema2b, Sema5c, senju, sens, sens-2, Sep4-RG, Sep5-RB, Septin1, Septin2, Septin4, Septin5, seq, Ser, SERCA, Serinc, serp, SerRS-m, SerT, sesB, Set,
Set2, Set8, Setd3, Setx, SF1, SF1-RA, SF2, Sf3a1, Sf3a2, Sf3b1, Sf3b3, Sfmbt, Sfp24Bc, Sfp24F, Sfp26Ad, Sfp78E, Sfxn1-3, Sfxn2, Sgf29, sgg, sgl, sgll, Sgs3, Sgs7, Sgt1,
Sh, Sh3beta, Shab, shakB, Shal, Shawn, Shc, shd, shep, shg, shi, Shmt, shn, shn-RC, shot, shrb, Shrm, shtd, shu, shv, SiaT, sicily, sick, side, side-II,
side-IV, side-RB, side-V, side-VI, side-VIII, SIDL, Sidpn, sif, SIFa, SIFaR, Sik2, Sik3, sim, sima, simj, Sin-RC, Sin1, Sin3A, sina, sing, sip2, sip2-RC, sip2-RD, Sirt1, Sirt2,
Sirt4, Sirt6, Sirt7, Six4, Six4-RB, siz, SK, Sk2, skd, Skel, Ski6, SKIP, Skp2, SkpA, SkpB, skpB-RA, sktl, sky, sl, slam, slbo, Slbp, SLC22A, Sld5, sle,
slf, Slh, sli, slif, Slik, Slip1, SLIRP2, sll, slmo, slo, SLO2, slou, slow, slp1, slp2, slpr, Slu7, sm, smal, SmB, SMC1, SMC2, SMC5, SmD3, SmE,
smg, Smg5, smid, smo, Smr, SMSr, Smu1, Smurf, Smyd4-1, Smyd4-4, Smyd5, SmydA-3, Snap29, Snapin, snf, SNF4Agamma, sni, snk, Snoo, Snoo-RD, Snp, Snrk, snRNP-U1-70K, snRNP-U1-C, SNRPG,
snu, Snup, Snx16, Snx17, Snx21, Snx27, Snx3, snz, so, sob, Socs16D, Socs16D-RA, Socs36E, Sod2, sofe, sol, solo, Son, sona, Sos, sosie, sotv, Sou, sowah, Sox102F,
Sox14, Sox15, Sox21a, Sox21b, SoxN, Sp1, SP1173, sp3, spag, spartin, spas, Spase22-23, Spc105R, Spc105R-RA, Spc25, spd-2, spdi, SpdS, Spec2, speck, spel1, spen, Spf45, spg, SPH73,
spi, spict, spin, sPLA2, Spn, spn-B, spn-E, Spn-RA, Spn27A, Spn28Db, Spn75F, Spn77Ba, Spn88Ea, Spn88Eb, SPoCk, SPoCk-RC, spoon, Spp, SppL, Spps, Spred, spri, Sps1, Spt, Spt-I,
Spt20, Spt3, Spt7, Sptr, spz, spz4, spz6, sqd, squ, sqz, sr, sra, Sras, Src42A, SREBP, Srg3, srl, srp, Srp14, Srp14-RB, Srp54, Srp54k, Srp68, Srp9, SRPK,
SRPK-RA, SRPK-RB, SRPK-RC, Srpk79D, Srrm1, Srrm234, Sry-alpha, Sry-beta, Sry-delta, ss, Ssadh, Ssb-c31a, ssh, Ssl1, Ssl2, ssp, ssp2, ssp3, ssp5, ssp6, ssp7, Ssrp, Ssu72, ssx, st,
St3, St4, sta, stai, stai-RB, Stam, stan, stas, Stat92E, stau, stc, ste24a, step, stet, stg, sti, stil, Sting, stj, stj-RB, stl, stmA, strat, Strn-Mlck, Strn-Mlck-RB,
STUB1, stum, stv, stwl, stx, sty, Su(dx), Su(fu), Su(H), su(Hw), Su(P), Su(Tpl), Su(var)2-10, Su(var)2-10-RG, Su(var)2-10-RI, Su(var)2-HP2, Su(var)205, Su(var)3-3, Su(var)3-7, Su(var)3-9, su(w[a]), Su(z)2, subdued, Sucb-RA, sug,
Sugb, Sulf1, Sumo, superdeath, Sur-8, Surf6, sut4, sut4-RB, SuUR, sv, Svil, svp, sw, swa, swif, swm, Sws1, sxc, sxe2, Sxl, syd, Syn, Syn2, Syn2-RE, Synd,
syndapin, Syp, Sys1, Syt1, Syt14, Syx13, Syx17, Syx18, Syx6, Syx7, t, T48, Tab2, Taf10, Taf12, Taf13, TAF1B, TAF1C-like, Taf2, Taf4, Taf6, Taf7, Taf8, Taf9, tai,
tai-RA, Tailor, Tak1, Takl2, Takl2-RA, tal-1A, tal-2A, tal-3A, tal-AA, tamo, Tango10, Tango14, Tango2, Tango5, Tango6, tank, tant, Tao, tap, Tap42, tapas, Tapdelta, tara, Targ2, Targ3,
tau, Taz, Tbc1d15-17, Tbc1d8-9, Tbh, Tbp, TBPH, tbrd-2, Tcs5, Tcs6, Tctp, Tdc2, Tdg, Tdrd3, tea, tef, tefu, Teh1, Teh2, tei, Tektin-C, temp, Ten-a, Tep3, Tep4,
TepIV-RA, TER94, Tet, tey, TFAM, TfAP-2, Tfb1, Tfb4, tfc, TfIIA-L, TfIIA-S, TfIIA-S-2, TfIIEalpha, TfIIFalpha, TfIIFbeta, TfIIS, Tgi, tgo, tgy, THADA, Thd1-RA, thetaTry, THG, thoc7, ThrRS,
ths, ths-RA, thw, Tie, tim, Tim10, Tim17a2, Tim17b1, Tim22, Tim9a, Tim9b, timeout, tin, Tina-1, tinc, tio, Tip60, tipE, Tis11, tj, tj-RB, Tk, tko, tkv, tkv-RA,
tkv-RC, Tl, Tlk, tlk-RC, tll, Tm1, TM9SF3, Tmc, Tmem18, Tmem214, TMEM216, Tmem63, Tmep, Tmhs, tmod, tmod-RA, tmod-RC, TMS1-RA, Tmtc3, tna, tna-RB, tnc, tnc-RA, Tnpo-SR, Tob,
toc, toc-RF, toe, tok, Toll-7, Tom, Tom70, tomb, Tomosyn, Top1, Top2, Top3alpha, Top3beta, TORIP, TotE, tou, tow, toy, TP53INP, Tpc1, Tpc2, Tpi, Tpl94D, TpnC73F, Tpr2,
Tpst, Tpt, tra, tra2, Traf4, Traf6, tral, TRAM, Trap1, trbd, trbl, Trc8, Treh, trem, Trf, Trf2, Trf4-1, Trf5, trh, trio, trio-RA, trio-RE, Trissin, TrissinR, Trmt61,
trn, trn-RA, trol, Trpm, TrpRS, TrpRS-m, trr, Trs20, Trs23, Trs33, trsn, trx, Trx2, Trxr1, TrxT, Try29F, Tsc1, Tsen15, Tsen54, Tsp, Tsp26A, Tsp29Fa, Tsp29Fb, Tsp3A, Tsp42Ed,
Tsp42Ee, Tsp42Eh, Tsp42Ek, Tsp42Eo, Tsp47F, Tsp66E, Tsp86D, Tsp96F, tsr, Tssk, tst, tsu, Ttc19, Ttc7, ttk, TTLL12, TTLL1A, TTLL1B, TTLL3A, TTLL4A, TTLL4B, TTLL5, ttm50, tty, tub,
tud, tum, tun, tup, Tusp, Tusp-RC, tut, tutl, TwdlE, TwdlG, TwdlH, TwdlK, TwdlL, TwdlM, TwdlR, TwdlR-RA, TwdlT, tweek, twf, twi, twin, twit, twr, tws, twy,
twz, tx, Txl, tyf, Tyler, Tyler-RB, tyn, TyrRII, TyrRS, TyrRS-m, tzn, U2A, U2af38, U2af50, U3-55K, Uba1, Uba5, Ubc2, Ubc4, Ubc6, Ubc84D, UbcE2H, Ube3a, Ube4B, Ubi-p63E,
ubl, UBL3, Ublcp1, Ubqn, Ubr1, Ubr3, Ubx, Uch, Uch-L5, Uck, Ucp4B, udd, Ude, Uev1A, Ufc1, Ufd1, Ufl1, Ugalt, Ugt303B2, Ugt303B3, Ugt307A1, Ugt316A1, Ugt36D1, Ulp1, unc,
unc-104, Unc-115a, unc-119, unc-4, unc-45, unc-5, Unc-76, uncNacbeta, unk, uno, unpg, Unr, upd1, upd2, upSET, UQCR-14, UQCR-14L, UQCR-C2, UQCR-Q, uri, Uros2, Usf, Usf-RB, ush, usp,
Usp1, Usp10, Usp12-46, Usp15-31, Usp16-45, Usp2, Usp20-33, Usp32, Usp39, Usp47, Usp5, Usp7, Usp8, Utx, uzip, VAChT, Vajk1, Vajk2, Vajk4, ValRS-m, Vamp7, Vang, vap, vari, vari-RB,
vas, Vav, veli, velo, VepD, ver, verm, verm-RC, verm-RE, verm-RF, vers, vex, vfl-RB, vg, VGAT, VGlut, Vha100-1, Vha100-2, Vha100-3, Vha13, Vha16-1, Vha16-5, Vha26, Vha36-1, Vha36-2,
Vha44, Vha55, Vha68-2, VhaAC39-1, VhaAC39-2, VhaAC45, VhaM9.7-a, VhaM9.7-b, VhaM9.7-c, VhaPPA1-1, VhaPPA1-2, viaf, vib, vig, vih, vimar, vir-1, vlc, vls, Vm32E, Vm34Ca, Vmat, vnd, Vps13, Vps13D,
Vps16A, Vps16B, Vps20, Vps20-RA, Vps26, Vps29, Vps36, Vps4, Vps45, Vps52, Vps53, vret, vri, Vrp1, Vrp1-RE, vsg, Vsp37A, Vsx1, Vsx2, Vta1, Vti1a, Vti1b, vvl, w, wac,
wake, wap, wapl, wash, WASp, wat, waw, Wbp2, wcy, wda, wdb, wde, wdn, wdp, Wdr24, Wdr33, Wdr62, WDR79, Wdr82, Wdr92, wds, wech, Wee1, wek, wfs1,
wg, wge, Whamy, whd, wisp, wit, witty, wkd, wmd, wnd, Wnt10, Wnt4, Wnt5, wntD, woc, woc-RB, wrapper, wrd, wrm2, Wsck, wts, wuho, wun, WUN-like, wun2,
wupA, Wwox, X11L, x16, Xbp1, xmas, XNP, Xpac, Xport-A, Xport-B, XRCC1, Xrcc2, Xrp1, Xxylt, yata, yellow-c, yellow-e3, yellow-f2, yellow-g, yellow-g-RA, yellow-g2, Yif1, yin, yip2, yki,
Ykt6, YL-1, YME1L, Ype, yps, yrt, Ythdc1, Ythdf, z, Zaf1, ZAP3, Zasp52, Zasp67, zda, Zdhhc8, zetaCOP, zetaCOP-RA, zf30C, zfh2, Zfrp8, Zfrp8-RA, Zif, zip, Zip102B, Zip48C,
Zip88E, Zip89B, Zip99C, Ziz, zld, Zmynd8, Zn72D, ZnT33D, ZnT49B, ZnT77C, zpg, Zw10, Zwilch, Zyx
